NR4A2
Homo sapiens, Enrichr library Transcription Factor PPIs

Set type: proteins that physically interact with the named protein or belong to its complex

Genes (33):
- ANP32E (acidic nuclear phosphoprotein 32 family member E)
- BAZ1B (bromodomain adjacent to zinc finger domain 1B)
- CDKN1C (cyclin dependent kinase inhibitor 1C)
- CISD1 (CDGSH iron sulfur domain 1)
- COPS5 (COP9 signalosome subunit 5)
- EIF3A (eukaryotic translation initiation factor 3 subunit A)
- ELAVL1 (ELAV like RNA binding protein 1)
- FDX1 (ferredoxin 1)
- GTF2I (general transcription factor IIi)
- MAPK1 (mitogen-activated protein kinase 1)
- NDUFS5 (NADH:ubiquinone oxidoreductase subunit S5)
- NEFM (neurofilament medium chain)
- NLK (nemo like kinase)
- OPA1 (OPA1 mitochondrial dynamin like GTPase)
- PIAS4 (protein inhibitor of activated STAT 4)
- RAN (RAN, member RAS oncogene family)
- RARA (retinoic acid receptor alpha)
- RARB (retinoic acid receptor beta)
- RCOR1 (REST corepressor 1)
- RELA (RELA proto-oncogene, NF-kB subunit)
- RPS6KA1 (ribosomal protein S6 kinase A1)
- RUNX1 (RUNX family transcription factor 1)
- RXRA (retinoid X receptor alpha)
- RXRB (retinoid X receptor beta)
- SFPQ (splicing factor proline and glutamine rich)
- SIN3A (SIN3 transcription regulator family member A)
- SMARCA2 (SWI/SNF related BAF chromatin remodeling complex subunit ATPase 2)
- SMARCA4 (SWI/SNF related BAF chromatin remodeling complex subunit ATPase 4)
- SUGP2 (SURP and G-patch domain containing 2)
- TCEAL5 (transcription elongation factor A like 5)
- VHL (von Hippel-Lindau tumor suppressor)
- ZCCHC17 (zinc finger CCHC-type containing 17)
- ZNF41 (zinc finger protein 41)
